Gene set: GLRVL(WBbt:0004782)
Species: Caenorhabditis elegans
Database: WormEnrichr library Anatomic Associations WormBase 2018
Set type: genes associated with an anatomical structure

Genes (9):
egl-6, fbl-1, snf-11, mig-6, lgc-55, dig-1, unc-46, ncam-1, nep-2
